Cerebellar dentate nucleus calcification
Homo sapiens, Human Phenotype Ontology gene annotations

Pathological deposition of calcium salts in the dentate nucleus of the cerebellum.

Identifier: HP:0002461
Parent terms: is a Cerebellar calcifications; is a Abnormal dentate nucleus morphology

Genes with this phenotype in their diseases (10):
- ERCC6 (ERCC excision repair 6, chromatin remodeling factor): Cockayne syndrome type 3 (ORPHA:90324, very frequent)
- ERCC8 (ERCC excision repair 8, CSA ubiquitin ligase complex subunit): Cockayne syndrome type 3 (ORPHA:90324, very frequent)
- JAM2 (junctional adhesion molecule 2): basal ganglia calcification, idiopathic, 1 (OMIM:213600)
- MYORG (myogenesis regulating glycosidase): basal ganglia calcification, idiopathic, 1 (OMIM:213600); basal ganglia calcification, idiopathic, 7, autosomal recessive (OMIM:618317, 12/12)
- NAA60 (N-alpha-acetyltransferase 60, NatF catalytic subunit): basal ganglia calcification, idiopathic, 1 (OMIM:213600)
- PDGFB (platelet derived growth factor subunit B): basal ganglia calcification, idiopathic, 1 (OMIM:213600)
- PDGFRB (platelet derived growth factor receptor beta): basal ganglia calcification, idiopathic, 1 (OMIM:213600)
- SLC20A2 (solute carrier family 20 member 2): basal ganglia calcification, idiopathic, 1 (OMIM:213600)
- SNORD118 (small nucleolar RNA, C/D box 118): Leukoencephalopathy with calcifications and cysts (ORPHA:542310, frequent)
- XPR1 (xenotropic and polytropic retrovirus receptor 1): basal ganglia calcification, idiopathic, 1 (OMIM:213600)
